# arsenite methyltransferase activity

Organism: Xenopus laevis
Source: Gene Ontology annotations
Aspect: molecular function
Evidence codes: IEA electronic annotation

Catalysis of the reaction: S-adenosyl-L-methionine + arsenite = S-adenosyl-L-homocysteine + methylarsonate.

Genes annotated directly (2):
- as3mt.L (arsenite methyltransferase, gene 1 L homeolog): enables, IEA
- as3mt.2.L (arsenite methyltransferase, gene 2 L homeolog): enables, IEA

Identifier: GO:0030791
Parent terms: is a S-adenosylmethionine-dependent methyltransferase activity
